stomach disease
Caenorhabditis elegans, Alliance of Genome Resources disease annotations

A gastrointestinal system disease that is located in the stomach.

Identifier: DOID:76
Synonyms: gastric disease; gastric diseases; gastropathy; stomach diseases; stomach disorder
Parent terms: is a gastrointestinal system disease
Child terms with annotated genes: autoimmune gastritis (3); Zollinger-Ellison syndrome (2); functional gastric disease (4); hiatus hernia (8); gastritis (12); Cronkhite-Canada syndrome (24); peptic ulcer disease (80); Stomach Neoplasms (218)
Evidence codes: IEA electronic annotation

Associated genes (3):
- daf-18 (Phosphatidylinositol 3,4,5-trisphosphate 3-phosphatase and dual-specificity protein phosphatase daf-18): marker via orthology, IEA based on Pten (Rno)
- egl-15 (Myoblast growth factor receptor egl-15;receptor protein-tyrosine kinase): implicated via orthology, IEA based on FGFR2 (Hsa)
- kqt-3 (Potassium voltage-gated channel subfamily KQT member 1): implicated via orthology, IEA based on Kcnq1 (Rno)

Further genes annotated to more specific terms (275):
aat-1, aat-2, aat-3, abl-1, abt-2, acn-1, aco-1, adah-1, adr-2, age-1, alr-1, apr-1, arrd-6, arx-3, aspm-1, atf-8, atgp-1, atgp-2, atm-1, bir-1, bir-2, brc-1, C01G5.5, C05D9.3, C07D8.6,
C50F2.5, C56G3.2, cdd-1, cdd-2, cdk-12, cec-1, ced-3, ced-9, ceh-2, ceh-30, ceh-31, ceh-53, ces-2, cest-2.1, cki-2, cle-1, clp-1, clp-6, clp-7, cone-1, cpin-1, cri-2, crt-1, csb-1, ctl-1,
ctl-2, ctl-3, cyd-1, cyp-23A1, cyp-33A1, cyp-33B1, cyp-33C1, cyp-33C11, cyp-33C12, cyp-33C2, cyp-33C3, cyp-33C4, cyp-33C5, cyp-33C6, cyp-33C7, cyp-33C8, cyp-33C9, cyp-33D1, cyp-33D3, cyp-33E1, cyp-33E2, cyp-34A1, cyp-34A10, cyp-34A2, cyp-34A5,
cyp-34A6, cyp-34A7, cyp-34A8, cyp-34A9, cyp-35A1, cyp-35A2, cyp-35A3, cyp-35A4, cyp-35A5, cyp-35B1, cyp-35B2, cyp-35B3, cyp-35C1, cyp-35D1, cyp-36A1, dach-1, daf-1, daf-12, daf-16, daf-2, daf-4, dbl-1, dcr-1, ddr-2, dre-1,
eef-2, efn-2, efn-3, efn-4, ensh-1, ercc-1, exc-15, exos-3, F25D1.3, F30F8.9, F38H4.4, F46H5.4, F52C12.6, F53F1.2, F53H4.6, F55C10.5, F55F8.7, F59A2.5, F59F5.3, fbxo-11.2, fubl-1, fubl-2, fubl-3, fubl-4, gap-2,
gldc-1, gpx-1, gpx-2, gpx-3, gpx-4, gpx-5, gpx-6, gpx-7, grd-1, grd-11, grd-2, gsr-1, gst-10, gst-23, hda-1, hda-3, him-10, hmp-2, hog-1, idh-2, iglr-1, jmjd-2, jmjd-3.2, K03B8.6, kin-19,
kin-20, let-23, let-526, let-60, let-756, lgc-6, lgc-7, lgc-8, lrp-2, mes-2, met-1, mig-15, mkk-4, mlt-11, mod-5, mpk-1, mre-11, mthf-1, ndc-80, nhr-48, nkb-1, nkb-2, nkb-3, npp-15, npp-5,
ntc-1, nth-1, ntr-1, ntr-2, ocr-1, ocr-4, osm-9, ost-1, par-4, parp-1, pat-3, pbs-1, pcn-1, pha-4, piit-1, plc-1, plc-3, plr-1, pmk-1, pmk-2, pole-1, ptc-1, ptc-3, ptp-2, qua-1,
R09H10.3, rac-2, rbr-2, rict-1, rme-2, rnst-2, rnt-1, rsp-3, rtel-1, sek-6, sel-2, set-16, sgca-1, shk-1, sli-1, sma-2, sma-3, sma-4, sma-6, sma-9, smf-1, smf-3, sod-2, sod-3, spop-1,
src-1, src-2, srp-2, srp-6, srp-7, srp-8, ssu-1, sta-1, stim-1, T13H5.1, tag-290, tbx-2, tes-1, tra-1, trp-2, trpa-1, trt-1, ubr-5, unc-34, unc-38, unc-44, utx-1, vab-1, vab-2, ver-1,
ver-3, ver-4, vha-11, W03F8.4, wdr-4, wrt-1, wrt-4, wrt-6, wrt-7, wrt-8, xpd-1, xpg-1, xpo-1, Y39G8B.1, Y39G8B.2, Y48C3A.18, Y71H2AM.1, ZC443.1, zig-10, ZK697.8, zmp-2, zmp-3, zmp-5, zmp-6, zoo-1
